Organism: Homo sapiens
Source: TFLink, small- and large-scale evidence

Targets (73):
- ABCB6 (ATP binding cassette subfamily B member 6 (LAN blood group))
- ABCC4 (ATP binding cassette subfamily C member 4 (PEL blood group))
- ADPGK (ADP dependent glucokinase)
- ATF6 (activating transcription factor 6)
- ATL2 (atlastin GTPase 2)
- BMPR1A (bone morphogenetic protein receptor type 1A)
- BTG1 (BTG anti-proliferation factor 1)
- CDC123 (cell division cycle 123)
- CDKN1B (cyclin dependent kinase inhibitor 1B)
- CDKN1C (cyclin dependent kinase inhibitor 1C)
- CMTR1 (cap methyltransferase 1)
- CST3 (cystatin C)
- CYP1B1 (cytochrome P450 family 1 subfamily B member 1)
- CYP2R1 (cytochrome P450 family 2 subfamily R member 1)
- ECI1 (enoyl-CoA delta isomerase 1)
- EML6 (EMAP like 6)
- ERI1 (exoribonuclease 1)
- ESYT2 (extended synaptotagmin 2)
- FANCC (FA complementation group C)
- FBF1 (Fas binding factor 1)
- FGF9 (fibroblast growth factor 9)
- GARNL3 (GTPase activating Rap/RanGAP domain like 3)
- GPR39 (G protein-coupled receptor 39)
- IQCN (IQ motif containing N)
- ITGB2 (integrin subunit beta 2)
- ITM2C (integral membrane protein 2C)
- IZUMO4 (IZUMO family member 4)
- LRRC71 (leucine rich repeat containing 71)
- MFSD12 (major facilitator superfamily domain containing 12)
- MIDN (midnolin)
- MOB3A (MOB kinase activator 3A)
- MT2A (metallothionein 2A)
- MTCL2 (microtubule crosslinking factor 2)
- MYLK (myosin light chain kinase)
- NMRK1 (nicotinamide riboside kinase 1)
- NPEPL1 (aminopeptidase like 1)
- NUDT5 (nudix hydrolase 5)
- OPLAH (5-oxoprolinase, ATP-hydrolysing)
- PISD (phosphatidylserine decarboxylase)
- POFUT4 (protein O-fucosyltransferase 4)
- PPP1R12C (protein phosphatase 1 regulatory subunit 12C)
- PRSS12 (serine protease 12)
- PTEN (phosphatase and tensin homolog)
- PTPN1 (protein tyrosine phosphatase non-receptor type 1)
- PTPRG (protein tyrosine phosphatase receptor type G)
- RAB10 (RAB10, member RAS oncogene family)
- RCAN1 (regulator of calcineurin 1)
- RFC2 (replication factor C subunit 2)
- RICTOR (RPTOR independent companion of MTOR complex 2)
- RIN3 (Ras and Rab interactor 3)
- RPS14 (ribosomal protein S14)
- RRAD (RRAD, Ras related glycolysis inhibitor and calcium channel regulator)
- SAC3D1 (SAC3 domain containing 1)
- SEC24D (SEC24 homolog D, COPII component)
- SEPHS1 (selenophosphate synthetase 1)
- SLC17A5 (solute carrier family 17 member 5)
- SLC22A5 (solute carrier family 22 member 5)
- SPAG1 (sperm associated antigen 1)
- SPPL2A (signal peptide peptidase like 2A)
- SPSB2 (splA/ryanodine receptor domain and SOCS box containing 2)
- ST3GAL6 (ST3 beta-galactoside alpha-2,3-sialyltransferase 6)
- STK10 (serine/threonine kinase 10)
- STRIP1 (striatin interacting protein 1)
- TBC1D4 (TBC1 domain family member 4)
- TCEANC2 (transcription elongation factor A N-terminal and central domain containing 2)
- TMEM179B (transmembrane protein 179B)
- TMTC4 (transmembrane O-mannosyltransferase targeting cadherins 4)
- UBQLN1 (ubiquilin 1)
- UQCC1 (ubiquinol-cytochrome c reductase complex assembly factor 1)
- YARS1 (tyrosyl-tRNA synthetase 1)
- ZMPSTE24 (zinc metallopeptidase STE24)
- ZNF7 (zinc finger protein 7)
- ZNFX1 (zinc finger NFX1-type containing 1)

Transcription factor: ZNF165 (zinc finger protein 165)
